# cellular response to histamine

Organism: Homo sapiens
Source: Harmonizome dataset GO Biological Process Annotations 2015
Set type: biological process

Any process that results in a change in state or activity of a cell (in terms of movement, secretion, enzyme production, gene expression, etc.) as a result of a histamine stimulus. Histamine, the biogenic amine 2-(1H-imidazol-4-yl)ethanamine, is involved in local immune responses as well as regulating physiological function in the gut and acting as a neurotransmitter. (Gene Ontology, GO_0071420)

Genes (8):
AOC1, DIAPH1, GABRA1, GABRB1, GABRB2, GABRB3, GABRG2, HRH1

Link: http://amigo.geneontology.org/amigo/term/GO:0071420
